Organism: Bos taurus
Source: Gene Ontology annotations
Aspect: biological process
Evidence codes: IBA biological aspect of ancestor; IEA electronic annotation

Genes annotated directly (4):
- SLC8A1 (solute carrier family 8 member A1): involved in, IBA
- SLC35G1 (solute carrier family 35 member G1): involved in, IBA
- SLC24A4 (solute carrier family 24 member 4): involved in, IEA
- SLC8A2 (solute carrier family 8 member A2): involved in, IBA; IEA

GO term: calcium ion export across plasma membrane
The directed movement of calcium ions from inside of a cell, across the plasma membrane and into the extracellular region.
Identifier: GO:1990034
Synonyms: calcium ion efflux from cell; calcium ion export from cell
Parent terms: is a calcium ion transmembrane transport; is a export across plasma membrane
